Organism: Homo sapiens
Source: Harmonizome dataset DrugBank Drug Targets
Set type: drug
Association: protein-drug associations by manual literature curation
Measurement: association by literature curation

Genes (27):
- SUCLG1 (succinate-CoA ligase GDP/ADP-forming subunit alpha)
- SLC13A1 (solute carrier family 13 member 1)
- ALDH5A1 (aldehyde dehydrogenase 5 family member A1)
- P4HA1 (prolyl 4-hydroxylase subunit alpha 1)
- SUCLG2 (succinate-CoA ligase GDP-forming subunit beta)
- SDHA (succinate dehydrogenase complex flavoprotein subunit A)
- OXCT1 (3-oxoacid CoA-transferase 1)
- SDHB (succinate dehydrogenase complex iron sulfur subunit B)
- P3H1 (prolyl 3-hydroxylase 1)
- SUCNR1 (succinate receptor 1)
- PLOD3 (procollagen-lysine,2-oxoglutarate 5-dioxygenase 3)
- SDHC (succinate dehydrogenase complex subunit C)
- ASPH (aspartate beta-hydroxylase)
- TMLHE (trimethyllysine hydroxylase, epsilon)
- SLC25A10 (solute carrier family 25 member 10)
- HSD17B6 (hydroxysteroid 17-beta dehydrogenase 6)
- P3H2 (prolyl 3-hydroxylase 2)
- SUCLA2 (succinate-CoA ligase ADP-forming subunit beta)
- SLC13A3 (solute carrier family 13 member 3)
- P4HA2 (prolyl 4-hydroxylase subunit alpha 2)
- SDHD (succinate dehydrogenase complex subunit D)
- OXCT2 (3-oxoacid CoA-transferase 2)
- PLOD1 (procollagen-lysine,2-oxoglutarate 5-dioxygenase 1)
- BBOX1 (gamma-butyrobetaine hydroxylase 1)
- SLC13A2 (solute carrier family 13 member 2)
- P3H3 (prolyl 3-hydroxylase 3)
- SLC22A8 (solute carrier family 22 member 8)

Gene list: Succinic acid
Link: http://www.drugbank.ca/drugs/DB00139
